Organism: Rattus norvegicus
Source: Gene Ontology annotations
Aspect: biological process
Evidence codes: IEA electronic annotation; ISO sequence orthology; ISS sequence or structural similarity

Genes annotated directly (4):
- Ing5 (inhibitor of growth family, member 5): involved in, IEA; ISO
- Tfdp1 (transcription factor Dp-1): acts upstream of or within, ISO
- Cdkn1a (cyclin-dependent kinase inhibitor 1A): acts upstream of or within, ISO | involved in, IEA
- Ing4 (inhibitor of growth family, member 4): involved in, IEA; ISO

Genes annotated directly: involved in, ISO (6):
Jade1 Jade2 Jade3 Kat7 Meaf6 Sh2b1

Shown not to apply (2):
- Tom1l1 (target of myb1 like 1 membrane trafficking protein): involved in, ISO
- Pdgfa (platelet derived growth factor subunit A): involved in, ISS; ISO

Further genes annotated to more specific terms (81):
Acd, Ahr, Ankrd1, Arrb2, Atm, Atr, C3ar1, Camk2d, Ccna2, Cct2, Cct3, Cct4, Cct5, Cct6a, Cct7, Cct8, Chek1, Chtf8, Crhr2, Ctc1, Ctnnb1, Cyp1b1, Dach1, Dcp2, Ddx39b,
Dkc1, Dnajc2, Dusp1, Egf, Exosc10, Fbxo4, Fgf2, Fgfr4, Gch1, Gfer, Gja1, Gnl3l, Gsk3b, Hgf, Hnrnpa1, Hnrnpc, Hnrnpd, Hnrnpu, Htr2a, Kcnk2, Naf1, Nat10, Nfatc1, Niban2, Nox4,
Nppc, Pak3, Parn, Pdgfb, Pdgfrb, Pif1, Pinx1, Pml, Pot1, Pot1b, Prkd2, Ptger2, Ptger4, Ptges3, Ptk2b, Rfc2, Rgn, Smoc2, Stn1, Tcp1, Ten1, Tent4b, Terc, Terf1, Terf2,
Tinf2, Tnf, Tnks, Tp53, Vegfa, Wrap53

GO term: regulation of DNA biosynthetic process
Any process that modulates the frequency, rate or extent of DNA biosynthetic process.
Identifier: GO:2000278
Synonyms: regulation of DNA anabolism; regulation of DNA biosynthesis; regulation of DNA formation; regulation of DNA synthesis
Parent terms: is a regulation of macromolecule biosynthetic process; is a regulation of DNA metabolic process
Regulates: regulates DNA biosynthetic process
Child terms with annotated genes: regulation of telomere maintenance via telomerase (42); negative regulation of DNA biosynthetic process (32); positive regulation of DNA biosynthetic process (51)
